Organism: Arabidopsis thaliana
Source: AGRIS AtRegNet (part 2 of 2)

DAP-seq targets, PMID 27203113, continued:
AT3G52270, AT5G38850, NHX8, AT2G16367, SPL8, AT2G31790, AT5G50090, AT5G54890, HAT9, AT2G14700, AT3G28500, AT1G60010, AT4G25250, AT1G19115, ILP1, PMEI1, FTSZ2-1, AT2G02550, AT3G43880, AT3G59660, AT4G24015, AT3G49720, LSH6, AT5G42700, AT5G36090,
CLP2, AT3G58760, AT3G25660, AT3G15534, AT5G56400, AT4G34630, AT5G41460, AT3G11510, UBA2A, FLA15, HHP4, AT3G53270, AT2G32200, AT1G48070, GDH1, AT3G29790, DSEL, TRM23, AT1G23200, AT4G34950, AT1G58643, AT1G52630, AT3G50800, AT1G08910, DND1,
NUC, AT2G36540, AT5G05020, WRI1, GA2OX4, GolS4, AT1G51670, AIB, WRKY57, MTM2, CTF18, EMB3012, HB33, PAP11, AT2G22335, AT3G23650, SCRL9, BCA3, AT5G64550, MPK18, AT2G22620, AT4G17680, ZIP2, GDU4, AT5G61560,
AT2G15260, AT5G42203, ABCG22, AT4G01245, CBF4, AT5G13181, AT4G17100, AT2G30160, PDE337, SYN2, ATRZ-1A, REV3, GSTU6, FRD3, AT1G03545, AT3G15604, HCC1, MYB94, AT5G26020, AT3G60238, TOP1BETA, AT3G19035, AT1G29660, AT4G04960, CKX3,
GLK2, PRS, AT3G29760, GSH1, AT5G47090, AT2G24395, PIP2A, AT1G37120, AT2G05171, At17.1, NLP7, AT3G60690, AT5G05600, AT1G76210, AT5G42200, TRM15, AT1G04540, PDLP2, AT5G16550, AT3G49210, WRKY67, AGD4, AT4G24480, CSLD5, FRS12,
GOS12, TPPF, AT2G26790, AT4G19220, POL, AT1G64625, AT4G14149, AT3G33570, GH3.3, ACS8, AT3G61490, AT3G57940, CYCJ18, AT1G17400, AT2G18890, PFD5, AT3G13480, CALS5, AT1G47946, UBP14, AT2G24700, AT2G19803, AT1G21540, CLE4, NAC102,
SDG2, SUT4, AT1G80325, AT5G65925, AT2G44300, PEX11B, ARA12, AT5G10710, SMT3, AT5G66790, GA2OX8, AT1G60060, AT1G76405, AT2G42150, EXPB6, HDG8, MIZ1, MC2, AT2G37890, AT3G55735, AT1G18700, AT2G44430, AT1G56470, HR4, GPAT6,
AT5G23520, AT3G59570, AT1G30475, AT1G20405, AT2G28510, AT5G18740, DGK4, ABCC10, ARF10, AT4G00750, BSK3, LSH3, AOX1A, AT3G01590, WRKY30, MSR2, AT1G31270, AT5G27603, AT5G18475, AT3G29636, LBD11, AT3G48550, MIR398c, AT4G38280, NIA2,
AT2G35345, AT2G37600, AGL42, AT3G42798, AT5G25850, GLTP1, AT4G08895, PKDM7D, AT4G04230, HOS3-1, AT5G46195, AT2G04300, CYP78A7, HB51, AT3G27900, AT5G40540, AT3G59440, AT3G09870, AT1G75530, LOX6, AT1G27400, ZW2, AT5G27730, AT3G56408, AT1G75590,
AT2G33850, AT3G30705, GPAT4, AT3G46070, SIGF, MIR157d, AT1G14820, AT3G53630, AT4G30970, AT1G47980, SKS1, AT1G29850, PID, AT1G09010, AT5G45230, cPT8, AT1G47880, AT3G17720, AT3G07540, AT1G33810, AT1G53635, AT1G22490, AT3G22060, EMB1873, EXPA6,
TOC75-IV, AT5G43410, AT4G15390, AT4G14230, RL3, PI4K GAMMA 7, AT2G17500, AT2G31625, AT1G62950, ATM, AT3G42570, AT5G26060, AT1G54385, AT5G10020, WNK5, NHX6, AMT1;2, AT3G61290, FD, AT3G45940, AGL41, FAF3, TMAC2, ATSK12, TY1,
AT4G28915, ESE2, SPPL4, KAN2, AT5G18840, AT5G28495, AT3G04920, CLC-C, BSK4, AT5G04460, AT5G10695, DIN4, NF-YB13, AT1G78070, AT4G21910, AT1G78780, AT5G46940, TIC, AT2G03550, STP6, TBL45, AT5G16350, HSP17.4, AT4G07583, AT1G48315,
AT5G54067, AT3G51090, SSL4, GH9A3, PFD3, AT3G47150, AT4G01490, RGP2, AT5G58530, AT5G28090, CRK38, AT5G65000, AT1G65210, AT5G38000, AT5G25550, PKP-BETA1, ASPG1, PATL2, A/N-InvD, AT2G15345, AT4G16230, AT1G28400, PIP2;5, MYB68, EXPA14,
AT4G03305, ENODL14, scpl23, AT3G14120, AT1G49475, AT3G15890, AT1G02305, EMB2421, AT4G27510, AT3G61690, AT5G09560, RP1, AT2G32520, AT1G31300, ORP4C, CYP71B21, SSL2, AT3G11415, AT4G35670, MLO9, AT3G48970, PHT1;3, AT1G69610, AT2G19880, PAP19,
DREB2B, AT4G14740, RLM1, AT1G50620, TUB7, SULTR4;2, AT2G46890, AT5G26150, AT2G38920, AT1G36050, AT2G44940, ATKDSA2, CBSX5, AT1G63840, LYM3, AT1G57830, AT1G21530, AT3G59650, TET10, AT5G19940, AT3G61571, AT2G30780, AT5G56975, AT1G14260, AT4G22190,
AT5G54045, PUB25, AT3G23840, AT1G11360, WRKY40, CKA3, ACD32.1, NAC038, AtATG18a, NINJA, AT4G20190, AT2G20330, AT3G52100, AT1G55380, SIP2, GLTP3, AT3G47510, AT5G07260, AT5G19750, AT1G07440, AT3G55840, SCR, AT5G43660, AT1G80500, AT5G08565,
GSTU27, GRP16, NDL3, OSB4, TIP2;3, AT4G05150, AT3G05400, NF-YA2, AT1G69470, AT1G33760, AGL95, UBC4, AT-P4H-1, AT5G35680, AT1G18060, AT4G13495, AT1G75620, AT1G17350, AT1G28030, AGL46, CKX5, AT2G34990, AT1G79130, MAP65-8, GAF1,
AT4G01400, AT1G23440, AT2G27240, AT2G13590, AT5G10120, AT5G29380, AT4G20200, AT1G48640, AT5G03350, AT5G11720, AT5G01110, AT3G24710, AT3G20870, VIN3, AT5G42620, AT1G02320, AT1G07280, CLE12, ZFP11, LAS1, AT5G39570, AT3G17110, AT5G48020, scpl47, PUP2,
CNGC18, GH9B17, AT3G24750, SUP, AT1G05280, TTN5, AT1G66260, CPK17, AT1G57600, AT5G11930, AT1G13145, AT3G54940, AT5G50360, SR1, AT5G33533, MAKR1, PYL7, OMR1, ADS1, AT5G41550, AFH1, KIN11, NRT1:2, AT5G66817, CHX12,
AT5G52355, RBL, MYB53, AT1G52315, RLP43, HVA22K, GCR1, AT5G10830, MSL3, AT2G34080, AT3G42433, AT2G36690, AT4G25433, AT3G18190, OLEO3, XIE, AT5G23989, AT4G25290, AT3G27570, CER1, AT3G18120, AT3G11130, PDE345, SLAH3, RAP2.7,
AT3G29255, AT4G35810, AT1G75460, SKS2, MYB51, AT5G25420, AT2G44530, SHV3, NCED3, AT2G19825, CPSF160, AT1G05020, AT4G34750, CYP81F3, AT4G16695, ACT2, GH9B8, AT5G25050, AT5G51110, AT3G57580, PLL3, AT1G67910, AT4G15690, AT1G22690, MYB15,
DRNL, AT4G05095, AT5G61290, AT5G12410, ELF7, KLCR2, UBC35, EDA40, AT3G22235, AT4G13110, AT3G19400, AT5G28470, AT1G10980, AT4G20430, UGT71C2, AT2G22590, AT3G23460, KMS1, AT2G25480, AT3G43826, RGF3, PAP14, AT3G50620, AT1G68820, AT1G30430,
NOV, AT1G78865, AT4G26020, AT5G62580, AT1G08035, AT5G18370, AT5G28200, ATCHX13, UMAMIT32, AT3G06520, SEC5B, AT5G09700, LCR12, UGT73B3, AT4G28790, AT3G09930, AT5G44585, AT4G33080, AT1G53290, SNRK2.7, AT4G17010, AT4G36750, CRC, AT3G61900, ESR1,
G2484-1, CYP71A16, MIR169b, DEAR2, PTL, AT1G67105, MLO12, AT5G06800, AGD6, CAT7, AT2G27830, AT1G61540, AT2G46780, AT4G09644, CaS, AT1G78400, AT5G46000, AT5G56440, AT3G21600, MRN1, AT5G40460, AT4G11860, AP4.3A, AT4G22630, AT3G43910,
AT5G67390, TIP, AT3G51340, AT1G78990, SIEL, AT1G66760, AT5G26350, RR21, AT1G27090, BAG7, AT2G33780, IIL1, AT5G47920, AT2G28920, CRF2, AT2G04046, KCO2, AT1G78172, AT4G28370, AT1G76050, CDL1, AT1G01150, OPT3, AT1G63470, LOG2,
AT1G16320, RD26, AT5G04170, AT1G09480, AT3G29635, AT5G29807, AT2G24693, AT3G57420, AT1G64700, AT1G58235, AT1G73620, LBD38, AT1G40081, AT1G09230, AT4G36820, AT1G55440, IPT8, AT3G53990, XIH, AT3G63095, RPK1, AT4G19580, AT2G01840, AT1G42430, AT3G01300,
TT10, AT1G79190, AT5G38910, PCK2, AT3G21940, AT4G33780, AT3G58180, AT5G59330, AT4G21903, AT1G20795, AT2G26470, AT5G49334, AT4G28140, AT3G07760, AT1G77800, CYP76C2, AT2G29780, AT1G19390, EXL4, AT1G68500, AT4G37483, AT2G04200, P1R1, PI4K GAMMA 4, ABA3,
AT1G75090, AT5G66820, SPL11, AT1G77330, AT1G53250, ECB2, UMAMIT41, BT4, ZF2, WRKY69, AT3G57400, IDL3, AT5G55440, AT2G47970, AT3G33070, AT3G52527, AT3G26480, RAB18, AT3G28550, AT3G30715, AT1G25460, AT2G34150, PPCK1, AT2G24130, AT1G76270,
AT5G26620, RHL41, SHT, YUC10, AT4G25160, AT3G25610, AT3G08505, AT3G05727, UMAMIT35, RBOHA, ALD1, CYP706A2, AT5G25300, AT3G52830, AT1G54200, XTH10, PP2A-3, NRPB2, IDL2, AT3G19615, AT2G28280, AT3G43572, AT1G72340, ZIP5, SUC5,
AT2G16385, HCD1, FRS9, BRXL4, AT1G60370, AT5G23330, BXL1, TPPD, AT4G02250, AIG1, AT5G12010, AT1G76590, MUR1, AT1G77730, TET9, AT4G08570, AT4G18840, ERF-1, AT3G16650, AT4G25400, AT3G32383, AT4G16660, AT1G64385, AT2G43890, PAR1,
AT3G44805, GSTT2, ERO2, SOT18, AT2G17525, AT1G60783, AT3G57770, AT4G06568, LIL3:1, AT3G47830, APK2A, AT5G06610, WR3, AT5G44380, SOB5, AT3G47940, ALMT1, AT1G11780, AT2G19806, EXPA4, MYB7, SAG12, AT1G29820, AT5G53410, AT3G62180,
DPA, UGT84A2, AT4G10925, SWEET9, AT5G65660, MES6, HSFB3, AT3G45490, TLP11, AT3G54310, bZIP6, AT4G20080, AT1G42410, AT1G36200, AT1G22160, AT5G51890, AGF2, WRKY33, AT3G20610, AT3G48510, AT5G13548, AT1G17500, MYB14, NHD2, AT4G12130,
AT4G30450, AT5G37170, AT2G01023, RAP2.10, AT2G17160, AT1G22570, AT5G38540, AT1G17160, AT1G01710, NAC058, THA1, VSP1, DCP5-L, ESC, SNRK2-8, MYB80, AT4G33060, GulLO6, AT1G04500, PAP3, RAX2, EXL5, AT3G51540, AT3G19320, AT2G45315,
AT2G13770, AT2G12950, AT3G15090, BGAL11, AT3G19120, NPR1, AT5G62910, PnsL2, AT4G13572, AT2G12083, LACS1, FAF2, AT5G28700, AT3G59430, AT5G19165, TPPJ, BRG2, AT4G18650, OFP18, PME31, AT4G19800, AT1G19230, SAUR36, BGLU40, WRKY22,
GSTL3, AT2G38180, AT5G52390, AT1G43575, NAC090, AT5G36296, MLP168, AT2G26695, RAV1, AT4G39750, PLP4, GUT15, AT5G65170, AGP26, UCNL, CLL2, AT5G35460, AT3G63380, AT1G65850, NMD3, AT4G28300, FTSH12, AT2G27680, AT1G01471, AT2G36485,
AT5G41580, NIT1, AT5G01720, AT1G72690, GATL7, AT4G31360, MAF3, AT1G08440, DLAH, AT1G06990, MIR156d, RHS16, AT5G38290, EXPA15, AT2G46640, MLP31, AT3G22160, AT4G03380, AT1G51790, ZFP5, AT2G06220, AT1G76620, AT4G27220, TBL27, ERL1,
AT1G05650, WOX11, AT5G51490, AT4G21240, AT5G09876, AT5G62200, AT4G10130, AT4G00305, AT2G11210, AT5G26810, scpl22, GDI, XTH7, AT5G02740, AT1G24530, TRP1, AT5G47510, AT3G47875, AT5G51520, MAT3, AT3G56330, AT2G38152, AT4G06598, GSL11, AT1G58037,
AT2G20480, AT3G59630, emb1211, AT3G01516, AT4G19780, TPD1, ACX6, CCH, AT4G05145, AT4G20320, PLDP2, AT3G28490, AT1G01500, AT1G16700, AT1G78280, THI2.2, MYB98, PRE1, AT2G06040, ATG18C, GATA11, CRTISO, UCN, AT1G26170, AT3G29660,
MYC4, AT3G21910, AT5G38210, ZFP1, AT3G43540, AT1G28640, AT5G26090, AT3G06470, AT1G69190, AT2G45220, AT4G12370, AT2G28710, AT3G12470, AT2G07310, AT2G16594, EIF2, AT1G14500, SKP1, AT2G15420, AT5G08180, MET18, AT2G40560, AT4G37250, AT1G23500, HESO1,
AT3G09960, CRK33, AT2G38090, SARK, AT4G24930, AT1G04850, AT1G10300, IMS2, AT2G03640, PUB26, AT5G22100, UBC18, AT5G40470, HTA11, AT5G40640, AT3G05602, AT2G44210, AT3G02790, PLC8, AT4G16670, CSD1, AT4G29780, AT4G18250, AT2G18770, AT3G50420,
PBRP, AT2G02148, AGL44, PAP10, GPP1, HIPP20, AT5G52055, AT5G10800, ALPHA-SNAP1, HB28, FRU, FHIT, AT2G14692, NHX2, scpl36, RAD50, MSRA5, STI, AT2G30985, AT1G58060, AT1G70209, AT3G33058, RCAR3, OBP4, AT4G36790,
RPF2, AT1G50020, AT1G52942, AT1G10280, AT3G25640, HA2, AT1G29360, MIR172a, AT4G06571, CNGC8, CINV1, WRKY46, GC5, M17, WAVH2, AT5G01050, AT2G06240, AT2G36295, AT1G76360, AT5G48790, EXL3, AT1G17495, AT1G11160, AT5G11560, SPL9,
Tic20-I, AT2G21220, AT3G01705, STY2, AT2G12000, AT2G17723, AT3G02620, AT1G14730, AT2G31990, AT1G65990, NRT2.7, AT1G12130, AT4G03410, EBS3, CW14, AT4G36000, AT1G70720, AT2G22530, AT2G46060, AT4G30820, AT2G30830, ML5, STN7, AT3G13662, GALS1,
BBM, AT5G53260, GA20OX1, AT5G01300, CYP79F1, RAN-1, TIL1, FIB, AT3G10350, AT3G04970, PIS2, ACHT1, AT5G17570, ABCI21, AT3G19030, 5PTASE11, FAD3, AT4G03816, AT1G52211, CIB5, AVA-P1, AT4G07932, PGSIP7, FAR8, AT4G39795,
CER3, AT5G26582, YSL2, AT5G15120, AT1G70100, AT1G71870, AT4G30170, AT3G57460, AT4G13840, SGP2, AT1G09730, AT1G20940, WRKY65, iqd15, MIR426, PIP5K9, AT1G55790, EML3, GPDHC1, TPS8, AT5G66740, AT1G29090, SMC6A, AT5G45960, AT3G06145,
AT1G61750, AT3G52740, SAD1, UFO, AT1G53440, PAT2, AT3G15240, WRKY48, AT4G31805, DI21, AT3G44175, AT3G01085, AT1G24620, AT2G01610, AT1G77910, AT2G45610, AT2G22400, WOX2, LOX5, NAC067, ROPGEF14, AT3G02220, AT1G71410, AT5G09300, NUFIP,
AT1G24030, AT2G46050, AT3G59300, PnsB1, AGO9, AT3G62060, WNK9, AT2G06090, AT1G07480, AT2G03260, FSD1, AT1G27550, AT3G10300, GDU1, AT1G78820, TBL1, AT2G19210, AT1G57610, AT3G02242, AT5G27970, PIN6, AT4G15075, AT1G30016, MAPKKK18, AT3G05770,
AT2G25730, ACS12, LCR69, TPPC, CSLB02, SPIK, ROPGEF9, AT4G27250, AT1G48890, AT4G32950, AT1G19830, AT1G79070, AT4G12750, AT2G01970, AT1G14430, FLP, AT1G37036, AT2G39240, AT2G21550, KCS2, AT3G54680, AT2G03667, AT5G62770, HAI3, AT5G22320,
ATK2, AT4G33560, IAA2, AT4G15730, AT5G21080, AT4G33870, AT1G70380, MEE47, ARF8, AT5G55893, CAF2, ZCF125, LBD29, NPC3, AT1G65550, ATAF2, PXY, AT1G77640, AT4G30000, AT3G44840, alpha-ADR, AT3G49220, AT1G56345, AT1G49550, AT2G44798,
UGE1, PME38, GSTU23, AT5G01200, AT-HF, AT3G05220, ACT12, AT1G57790, AT1G09650, AT5G61090, 3BETAHSD/D1, AT5G56350, AT1G70550, HSF1, AT3G16180, AT5G57710, AT3G46270, AT3G57800, mSFC1, AT2G47830, AT5G07625, APG12B, AT3G52870, UGT78D2, AT2G20920,
AT5G61680, MIOX5, CRK6, AT3G29032, AT3G07870, FTSH1, AT2G16592, ABCG18, TUB8, AT1G32740, TRFL7, RAV2, AT5G08270, GATA2, UBP21, AT3G46345, AT5G02230, AT3G22937, RLP57, AT2G31290, AT4G06595, FAR5, AT1G62780, AT1G34545, HB4,
AT2G12935, AT5G40800, SIB1, AT3G13225, AT3G46310, RK2, AFB3, AT5G51780, AT3G63240, ATMAP65-6, STL2P, KAN, AT5G33436, AT3G06750, AT1G73810, ATOZI1, MIR164b, BGLU36, AT3G14530, AT3G07690, AT5G35020, CYCD5;1, AT1G53180, AT4G39230, AT5G52940,
AT1G22330, AT1G47860, LCB1, AT2G20100, GH9B7, AT2G45750, AT1G21480, LUL2, AT4G18380, RLP18, AT2G33220, TBL33, AOC1, AT3G61825, AT4G19239, AT1G80970, AT4G29790, AT3G11740, AT5G14090, XIP1, NF-YB5, AT1G77932, AT5G04970, AT1G29080, AT1G30814,
AT3G13590, AT1G69572, AT2G19200, MIR172d, ABCC4, EXP3, AT3G02125, BCA4, MAA3, IQD26, BLH4, AT4G35987, AT5G54920, LAS, ABCB22, AT1G68220, AT3G42431, AT2G24440, RR24, AT2G07360, AT5G39980, AT3G06125, MYB74, AT1G60320, AT5G56240,
GRF2, AT2G23440, AT2G21840, AGL12, CYP71B29, TOM20-4, CPK18, OTP81, AT3G60320, AT2G28085, AT3G10610, CDF1, AT1G13380, AT1G51270, AT4G25585, OCT1, AT5G18430, AT5G20181, AT5G45440, AT2G42290, HIT1, UTR5, DWF4, AP2, AT4G21437,
AT2G34350, AT1G56150, AT3G48745, AT3G60420, AT2G05910, CDPK2, KIPK, NRT2.6, AT3G56310, AT4G30097, AT3G06130, AT3G58165, AT5G45605, AT2G17050, AT3G60260, AT3G13660, ZYP1a, AT3G07890, AT2G03490, AT1G50732, AT2G43470, AT2G46308, AT5G17190, AT5G55770, MYB56,
MES19, AT4G17020, AT1G60095, WNK2, EMB2744, FRO5, LPD1, AT2G32645, SYN1, SCE1, pPLAIIIbeta, MOS1, AT5G51500, ABCC2, AT1G36105, TRM10, AT3G55300, SPP, APG1, DREB1A, AT4G08602, AT1G25422, AT2G46140, MOT1, AT3G25573,
AT5G47020, AT5G32345, AT5G52980, AT1G01450, OPT5, AT3G25950, AT4G12270, AT2G11030, AT3G29560, NAC074, AT2G17460, AGL33, CHX21, AT1G72490, LOX3, AT1G56670, MYB64, AT5G27220, CYP716A1, AT5G35605, NdhT, AT2G33010, TPPB, ILA, CAO,
LCR38, AT1G68280, AT5G16030, EMB976, KCS12, AT1G71430, WIP3, AT1G67700, AT1G52960, AT1G33530, AT5G10560, AT1G67540, AT3G45910, HK2, AT4G04547, AT1G19210, AT2G24400, AT3G59890, FUT8, AT3G49550, AT5G65370, AT1G54730, AT5G37840, AT3G58770, AT3G24450,
AT1G30720, AT5G23920, AT3G06019, XTH13, LHCB2.1, AT3G17261, PBC1, bZIP42, MORF6, EPR1, AT3G24080, AT3G05080, AT1G13970, AT5G55040, AT4G40050, AT4G19950, AT4G32420, AT4G03490, PRHA, ATN1, AT1G73470, AT1G18265, AT4G23590, AT2G22760, WOX1,
AT1G11940, AT5G15010, AT5G48780, PDF2.1, ANNAT3, AT3G19274, AT2G10965, GH3.1, CuAO1, AT2G47485, AT1G60150, AT5G23665, OPS, AT1G76600, EOL2, AT1G16360, AT1G63430, RTFL21, AT3G19680, SDG11, AT1G47885, SGR9, AT1G62420, HAT2, HAM2,
GT2, PRXCA, AT2G37030, AT5G07850, AT1G65481, ERF2, GLIP7, ASL9, AT1G43785, PMSR4, AT5G07940, AT1G50690, SADHU3-2, AT1G48960, EXO70H3, UMAMIT47, ABCB16, AT4G38030, ZW9, AT2G41960, AT1G72410, AT5G21960, LCR33, AT1G06500, EMB269,
AT3G30580, AT3G33178, HRS1, SHOT1, TUB4, AT1G10640, MYB73, AT1G70782, TWN2, LBD40, AT1G73580, AT1G68570, SCPL51, RAD51B, AT2G42955, MBF1C, AT4G15960, TPP, AT3G49190, AT1G70020, HSP91, AT1G05550, SVR7, RL4, AT1G19110,
AT3G12590, AT3G21140, COL5, WRKY11, AT1G22100, AT3G11580, AT3G07340, PHYLLO, ADF2, AT5G16960, AT5G42591, AT1G32810, AT3G58060, AT1G20530, EMB2759, AT3G46540, AT2G30230, AT3G10910, AT1G30190, PERK2, TRM25, AT1G06650, AT5G54030, ADF5, MIR408,
CYP707A2, AT5G57410, DEG1, AT1G49520, AT3G21710, hemb2, AT3G51440, AT4G12340, AT4G04760, AT4G27652, AT1G72250, ERF14, AT1G03180, AT5G28000, AT1G43230, FBP, AT3G14560, AT5G53620, ALPHA DOX2, AT1G80450, AT3G11770, AT2G41810, PGP10, AT3G30841, TIM23-3,
AT4G14905, AT3G17830, AT4G14240, ST4B, AT1G74470, HEB1, BAS, AT2G39500, ATG6, CYP705A9, AT5G55855, ZAC, CID9, AT3G44190, RUP2, UNE1, AT5G53500, AT1G49580, SFP1, AT1G43330, AT5G01380, AT4G22980, AT4G37820, AT4G30540, AT2G03930,
EMB2423, ABI3, HA1, ATSPS4F, AT1G66940, HMGB3, AT1G27750, AT2G17830, AT3G18560, AT5G27170, AT5G08300, AT5G09780, AT1G59453, AT3G60410, OFP1, AT4G17765, AT5G19110, AT1G03010, AT5G11350, AT4G03580, SFR6, AT1G70280, RIC10, RSY3, AT5G66500,
AT3G25870, TGA10, AT5G50450, GPCR, ATAN11, APRR2, LBD15, AT1G19840, AT2G23300, AT3G05170, AT3G47610, SKS6, AT3G03290, AT2G17760, RAC6, AT3G61826, ILR1, AT5G37870, AT2G44670, Iqd4, AT1G56140, VLN4, AT1G15240, AT3G04980, OXS2,
JAL34, DABB1, OPT9, MYC3, AT2G45840, AT1G23390, AFB5, AT1G19810, ATA1, CYCA3;3, AT1G54880, NF-YB4, AT4G11730, AT2G38820, GL3, AT4G07943, AT4G34065, XCP2, AT3G17152, BBC1, AT4G24140, WRKY53, SK18, AT2G34360, DFL1,
LSH7, PPC2, TSK, AT2G44070, AT5G06050, AT3G05270, AT4G15160, BON3, AT1G07220, LFY, EMB1895, NRAMP6, MEE3, AT1G48325, AT3G41979, AT1G68940, AT2G03958, AT1G80700, AT2G07320, AT5G02460, ARI13, AT3G13277, AT5G10350, AT5G28765, AT2G01372,
AT3G24510, AT5G49525, AT1G63100, AT4G15061, NUC-L1, AT3G42700, PME5, AT3G44784, MIR156e, PIN4, AT4G37100, UBP13, AT1G18660, AT4G32800, AT1G09500, TT2, TTL3, LPLAT2, NRT1.1, MYB121, AT5G07675, ARI11, RALFL3, AT2G48020, AT5G65340,
AT3G09580, AT1G61050, DCL4, AT3G33055, AT1G67160, AT5G28237, TFIIB, AT3G57620, AT2G38695, AT3G18930, ARF1A1C, CSLB06, MEA, AT2G11330, AT3G04490, AT3G11460, AGL21, BGLU24, AT5G44260, AT1G08315, AT1G06645, AT5G48430, AT2G42760, AT2G33640, AT5G63350,
WES1, UVH6, AT1G14890, HERK2, PLT2, AT5G24600, AT3G09540, GPX8, SHA, AT5G60080, UGT74E2, AT5G28053, AT5G07430, KAT2, AT1G04680, AT5G59680, GPAT1, GATA4, AT5G63380, GH9C2, AT5G28487, AT1G79420, MIR169c, FLN1, AT4G13505,
emb1345, AT1G33290, PGL1, WAVE2, MIR397a, AT3G52440, AT2G37730, PUM4, AT5G57340, AT4G20730, AT1G18120, AT1G52140, AT4G01280, HSFC1, GRF8, AT1G58248, MPL1, PDIL2-3, AT1G77830, AT1G26370, AT4G03823, CRK15, CPL1, NAGK, AT1G33470,
AT1G30320, AT5G20190, HAI2, AT5G25625

Transcription factor: SPL1 (AT2G47070)
